# kgn

Organism: Homo sapiens
Source: Harmonizome dataset GeneRIF Biological Term Annotations
Set type: biological term
Association: gene-biological term associations from literature-supported statements describing functions of genes
Measurement: association by literature curation

Genes (12):
AHR BMPR1A BMPR1B BMPR2 CYP19A1 FSHR GJA1 SMAD1 SMAD2 SMAD4 SMAD5 TGFA
